peptide transport
Dictyostelium discoideum, Gene Ontology annotations

The directed movement of peptides, compounds of two or more amino acids where the alpha carboxyl group of one is bound to the alpha amino group of another, into, out of or within a cell, or between cells, by means of some agent such as a transporter or pore.

Identifier: GO:0015833
Parent terms: is a transport
Child terms with annotated genes: oligopeptide transport (5)
Aspect: biological process
Evidence codes: IEA electronic annotation

Genes annotated directly (1):
- DDB_G0272550 (hypothetical protein): involved in, IEA

Further genes annotated to more specific terms (4):
- abcB4 (ABC transporter B family protein)
- DDB_G0267874 (hypothetical protein)
- DDB_G0272468 (hypothetical protein)
- DDB_G0291554 (hypothetical protein)
